Organism: Homo sapiens
Source: CellMarker 2.0
Tissue: Ovary
Condition: normal

Marker genes (4):
- AIF1 (allograft inflammatory factor 1): experiment (PMID 34238352)
- CD68 (CD68 molecule): experiment (PMID 34238352)
- LYZ (lysozyme): experiment (PMID 34238352)
- MARCO (macrophage receptor with collagenous structure): experiment (PMID 34238352)

Cell type: Meyloid cell, Ovary
Papers: High-grade serous tubo-ovarian cancer refined with single-cell RNA sequencing: specific cell subtypes influence survival and determine molecular subtype classification. Genome medicine 2021 (PMID 34238352)
